GO term: multicellular organismal-level water homeostasis
Species: Homo sapiens
Database: Gene Ontology annotations
Description: A chemical homeostatic process involved in the maintenance of a steady state level of water within extracellular body fluids, such as blood, xylem or phloem, of a multicellular organism. This is distinct from maintenance of cellular homeostasis, which occurs within a cell.
Identifier: GO:0050891
Synonyms: multicellular organismal water homeostasis
Parent terms: is a regulation of body fluid levels; is a multicellular organismal-level chemical homeostasis
Child terms with annotated genes: renal water homeostasis (32)
Aspect: biological process
Evidence codes: IDA direct assay; IEA electronic annotation; IEP expression pattern; IMP mutant phenotype; ISS sequence or structural similarity

Genes annotated directly (9):
- AQP1 (aquaporin 1 (Colton blood group)): involved in, IEP PMID:17645239
- AQP4 (aquaporin 4): involved in, IEP (occurs in brain) PMID:16814974; IEP (occurs in brain) PMID:17645239; ISS
- AVP (arginine vasopressin): involved in, IEA
- BPIFA1 (BPI fold containing family A member 1): involved in, IDA PMID:24124190
- CFTR (CF transmembrane conductance regulator): involved in, IMP PMID:19621064
- SCNN1A (sodium channel epithelial 1 subunit alpha): involved in, IDA PMID:24124190; IEA
- SCNN1B (sodium channel epithelial 1 subunit beta): involved in, IDA PMID:24124190; IEA
- SCNN1G (sodium channel epithelial 1 subunit gamma): involved in, IDA PMID:24124190
- TRPV4 (transient receptor potential cation channel subfamily V member 4): involved in, IMP PMID:23136043; IEA

Further genes annotated to more specific terms (29):
- ADCY7 (adenylate cyclase 7)
- PRKAR2A (protein kinase cAMP-dependent type II regulatory subunit alpha)
- ADCY4 (adenylate cyclase 4)
- CYP4F12 (cytochrome P450 family 4 subfamily F member 12)
- WFS1 (wolframin ER transmembrane glycoprotein)
- HAS2 (hyaluronan synthase 2)
- GNAS (GNAS complex locus)
- CYP11B2 (cytochrome P450 family 11 subfamily B member 2)
- HYAL2 (hyaluronidase 2)
- AQP2 (aquaporin 2)
- MYO5B (myosin VB)
- PRKAR1A (protein kinase cAMP-dependent type I regulatory subunit alpha)
- ADCY5 (adenylate cyclase 5)
- ADCY8 (adenylate cyclase 8)
- PRKAR1B (protein kinase cAMP-dependent type I regulatory subunit beta)
- PRKAR2B (protein kinase cAMP-dependent type II regulatory subunit beta)
- PRKACG (protein kinase cAMP-activated catalytic subunit gamma)
- PRKACA (protein kinase cAMP-activated catalytic subunit alpha)
- ADCY6 (adenylate cyclase 6)
- ADCY2 (adenylate cyclase 2)
- CYP4F2 (cytochrome P450 family 4 subfamily F member 2)
- PRKACB (protein kinase cAMP-activated catalytic subunit beta)
- ADCY9 (adenylate cyclase 9)
- ADCY3 (adenylate cyclase 3)
- CYP4A11 (cytochrome P450 family 4 subfamily A member 11)
- AQP3 (aquaporin 3 (Gill blood group))
- ADCY1 (adenylate cyclase 1)
- AVPR2 (arginine vasopressin receptor 2)
- AQP6 (aquaporin 6)
